Organism: Mus musculus
Source: miEAA, miRBase Cluster precursor

microRNAs (2):
- mmu-mir-7241
- mmu-mir-7242

microRNA set: chr9 67727717 67729577
